intermembrane phospholipid transfer
Schizosaccharomyces pombe, Gene Ontology annotations

The transport of phospholipids between membranes in which a phospholipid molecule is transported through an aqueous phase from the outer leaflet of a donor membrane to the outer leaflet of an acceptor membrane.

Identifier: GO:0120010
Parent terms: is a phospholipid transport; is a intermembrane lipid transfer
Aspect: biological process
Evidence codes: IBA biological aspect of ancestor; IC inferred by curator; IMP mutant phenotype; ISM sequence model; ISO sequence orthology; TAS traceable author statement

Genes annotated directly (17):
- mdm34 (protein Mdm34): involved in, TAS PMID:29279306
- ups1 (phosphatidic acid transfer protein Ups1): involved in, TAS PMID:29279306
- rga10 (Rho-type GTPase-activating protein): involved in, ISM
- csr103 (sec14 family protein): involved in, ISM
- mmm1 (ERMES complex subunit Mmm1): involved in, TAS PMID:29279306
- csr102 (sec14 cytosolic factor family phosphatidylinositol transporter): involved in, IMP PMID:39110593
- pdr16 (sec14 family protein): involved in, IMP PMID:39110593
- mdm35 (protein Mdm35): involved in, ISO; IBA
- atg2 (autophagy-associated protein Atg2): involved in, TAS PMID:32213462
- vps1302 (lipid transfer protein): involved in, TAS PMID:32213462
- ups2 (phosphatidic acid transfer protein Ups2): involved in, ISO
- mdm10 (Mdm10/Mdm12/Mmm1 complex subunit Mdm10): involved in, IC
- emr1 (ermes regulator Emr1): involved in, IMP PMID:33483504
- vps1301 (lipid transfer protein): involved in, TAS PMID:32213462
- csr101 (sec14 family protein): involved in, ISM
- mdm12 (ERMES complex subunit MDM12): involved in, TAS PMID:29279306
- spo20 (phosphatidylinositol/phosphatidylcholine transfer protein Spo20): involved in, IMP PMID:39110593
